PMC2785767-1741-7007-7-79-S2.DOC-2-Day 56 IR Vs OUT 4 INSR
Homo sapiens, Enrichr library Rummagene kinases

Study: PMC2785767
Set type: gene sets mined from supplementary tables of open-access papers
Resource: https://rummagene.com/

Genes (46):
- ABHD4 (abhydrolase domain containing 4, N-acyl phospholipase B)
- ACP2 (acid phosphatase 2, lysosomal)
- AGT (angiotensinogen)
- APLP2 (amyloid beta precursor like protein 2)
- AQP1 (aquaporin 1 (Colton blood group))
- ARHGEF3 (Rho guanine nucleotide exchange factor 3)
- BMAL1 (basic helix-loop-helix ARNT like 1)
- CD82 (CD82 molecule)
- CD8A (CD8 subunit alpha)
- CEBPB (CCAAT enhancer binding protein beta)
- CLEC3B (C-type lectin domain family 3 member B)
- COL14A1 (collagen type XIV alpha 1 chain)
- COL1A2 (collagen type I alpha 2 chain)
- COPG1 (coat protein complex I subunit gamma 1)
- CTBS (chitobiase)
- CTTNBP2 (cortactin binding protein 2)
- CXCL9 (C-X-C motif chemokine ligand 9)
- CYP2C18 (cytochrome P450 family 2 subfamily C member 18)
- DENND1B (DENN domain containing 1B)
- EGR1 (early growth response 1)
- EMP1 (epithelial membrane protein 1)
- FAAH (fatty acid amide hydrolase)
- FMO5 (flavin containing dimethylaniline monoxygenase 5)
- LCP1 (lymphocyte cytosolic protein 1)
- LCP2 (lymphocyte cytosolic protein 2)
- LRRC15 (leucine rich repeat containing 15)
- LY96 (lymphocyte antigen 96)
- MBNL1 (muscleblind like splicing regulator 1)
- MYO1D (myosin ID)
- PDK4 (pyruvate dehydrogenase kinase 4)
- PDXP (pyridoxal phosphatase)
- PER2 (period circadian regulator 2)
- PER3 (period circadian regulator 3)
- PIGR (polymeric immunoglobulin receptor)
- PIK3CG (phosphatidylinositol-4,5-bisphosphate 3-kinase catalytic subunit gamma)
- PLOD1 (procollagen-lysine,2-oxoglutarate 5-dioxygenase 1)
- PRKN (parkin RBR E3 ubiquitin protein ligase)
- PTGR1 (prostaglandin reductase 1)
- REEP5 (receptor accessory protein 5)
- RSBN1L (round spermatid basic protein 1 like)
- SEC14L2 (SEC14 like lipid binding 2)
- SELL (selectin L)
- STX11 (syntaxin 11)
- TCEA2 (transcription elongation factor A2)
- TEC (tec protein tyrosine kinase)
- TEF (TEF transcription factor, PAR bZIP family member)
